Gene set: ChIP_H3K27me3_18600261_mouseWholeBrain
Species: Homo sapiens
Database: Harmonizome dataset ESCAPE Omics Signatures of Genes and Proteins for Stem Cells
Study: PMID:18600261
Set type: PubMedID
Association: gene-PubMedID associations by PubMedID of publication reporting gene signature
Measurement: association by data aggregation

Genes (888):
MTUS1, ALS2CL, SIGIRR, NEUROG2, PITX1, ADRB3, SLC32A1, TRIM25, OVOL1, WDR86, PRLR, CRISPLD2, CORIN, TAC1, RHOD, RBP1, MC3R, ADGRV1, ART5, FLT1, CALCB, IGF2BP2, PTGIS, CEMIP, SNX33,
AQP2, FZD6, IRF6, PLCG2, OTOP3, WFDC2, HS3ST6, MCAM, PTHLH, KHDC3L, STEAP4, AJUBA, CCND2, WNT5A, COL4A6, THBS1, PGM5, GCNT1, INSM2, PTH2R, CATSPERZ, ELFN1, SLC6A3, HOXD3, PRRX2,
LGALS3, CCN1, DBX1, KCNMB2, CHRM4, KCNQ1, DUOXA2, VASH2, EMX1, ZNF217, PIK3R5, CXCL2, BDNF, BAIAP2L1, DNAAF6, GPR50, ESRP1, FAM89A, VAT1L, CLDN3, IKZF3, TNFAIP6, P2RX2, SUSD3, ECEL1,
SLC38A4, SLC34A2, NKX1-2, OXTR, AQP3, ASPM, CYP1B1, DHH, POPDC3, CRABP1, EDNRA, COCH, TLL2, NR2E1, TYMP, GJB6, ASB4, SLC47A2, FEZF2, VIPR2, COL9A2, TBX18, FGF4, BSX, NMBR,
NFE2L2, TPBG, PLEK2, PIF1, HCAR1, UCP1, BNC1, C6orf15, SLC43A1, MMEL1, CCNO, FGF17, KDELR3, CYP24A1, CPT1A, NFATC4, TP73, CD109, FGF8, LFNG, CNN2, PROK2, PIDD1, GFRA1, IER2,
NTN4, RXFP3, F11R, GJB3, BCL6B, ETV2, NPY, OLIG2, RAX, NTF4, COL4A4, NAGS, PSMB8, VCAM1, MNX1, POU2F3, GRP, BHLHE23, PNOC, TCF15, LRCOL1, SLC12A7, DKK2, KCNJ10, AREG,
SOX7, SRD5A2, VSX2, TNFRSF8, DLX4, LIN28A, TUBB6, NPAS3, SOX21, EPHB4, LIPG, HLA-DQB1, SELENOV, TCEA3, KRT18, SLC15A1, MOS, PARP14, NRN1, GRIN2C, FGF3, RRAD, RAB11FIP1, PDGFRA, ASCL2,
LGR6, MEOX2, NFIA, HOXC4, RASGRF1, MAFB, CRIP1, FBLN7, PROX2, OAF, ROR2, RFX6, VCAN, MYBL2, THSD1, COL5A2, PLLP, CARD10, SFRP5, ID1, ID3, SOWAHD, LPAR3, LAMC3, ACOX2,
SFMBT2, C1QL2, ALOX5, DPYS, BIK, TSPO, IL10RA, SPINK2, WNT1, ADORA2A, FERMT1, FST, TRIM47, OLIG1, TSLP, MAPK13, TRPA1, LIN28B, SP8, TMEM125, FOXI2, NPHS2, EOMES, TUBA1C, HTR5BP,
CLDN11, AQP5, HSPA12B, GALR1, PRLHR, BMP8A, NR2F2, SLC7A10, HELT, TMEM45B, KRT83, GALR3, SLC45A2, TMPRSS2, HOXA5, TRIM15, CRYBA2, RASSF10, DNAAF3, WNT9B, PPARA, DLK1, ZFP36, SLC5A1, KANK4,
ALDH1A2, SEPTIN9, SLC16A12, RBPMS, LTB4R, NPR3, LTBP3, KCNA7, BARX1, SLC30A3, COL12A1, HMCN1, TAL1, MYOD1, A4GALT, C1orf115, IL10, ADORA2B, CHRDL2, SMOC1, SACK1G, BCAN, ADM, IL17RB, INSRR,
CCDC102A, GRHL3, LHFPL2, GREM1, RHBDF2, CHMP4C, CELSR3, IL11, TGIF1, LRRK1, EGFLAM, NPAS1, IRS4, ICAM1, TES, AIF1L, DMRTA1, ACP7, TFAP2C, GPR139, L1TD1, GRHL2, SLC44A3, SHISA3, NKX2-4,
DNAJC22, GFI1B, PDLIM2, SALL4, GJB2, NIPAL1, TGFBI, FGF20, DEGS2, DAPK2, GLI2, COL8A2, COL14A1, SLC6A13, CDC50B, CRYM, QRFPR, PRKCD, SALL2, CDC42EP1, HSPB1, CYP4F22, KCNC2, C1QC, SDC4,
PIK3AP1, FREM2, ACAN, URAD, FOXD1, TEKT3, SLC5A8, NCCRP1, CD244, ARID3C, TACSTD2, SLC6A2, GIPC3, LOXL2, LRRC15, PROCR, CXCL10, COL15A1, DENND2D, DAAM2, TNFSF15, KCNJ8, TMEM54, EPHA3, UGT1A1,
FZD7, SVEP1, ADM2, KCP, GPR6, CRLF1, GFI1, PPP1R3B, CBLC, DMRT2, ATP12A, KCTD14, LBX2, KCNK15, EPAS1, QPRT, CLDN4, MMP14, RTKN, SIX1, FOXP2, GLIS3, CD82, BMP6, ST14,
OTOP1, NKX2-6, COL27A1, RYR1, GSX2, NEUROG3, PDPN, TBX21, GNAS, CLDN5, CELSR1, LRAT, CA4, TENT5B, CFC1, GCHFR, SLC45A3, NID2, NFATC1, FZD10, SLC12A4, GATA5, MERTK, CPNE7, NRK,
ZMYND15, PPIC, RBPJL, RGS10, NKX6-2, KCNH3, BARHL2, SFRP1, MIXL1, OR6B2, SNX31, KLHL14, PLEKHG3, ITGB4, LRRN4, TAGLN2, ZNF488, BMP8B, MDFI, GATA2, LHX8, IFNLR1, LYPD3, RFTN2, FZD2,
TRIM14, RIPPLY3, KDELR1, GDF7, TBX1, KRT7, EGFR, SYNPO2L, UPP1, PTGER2, TICAM2, TULP1, GRTP1, CASR, RBPMS2, PTGER4, HEY2, SYT2, DRGX, EDN1, ANKRD33B, WNT3, DOK1, SPINT1, BST2,
SP7, FLNC, FUT4, RASEF, C1QL4, USP44, SLC46A2, ABTB3, ACP3, ZIC3, PGF, NRG4, SHE, EBF1, S100A13, WNT10A, CA3, ZIC1, WNT16, WNT3A, SULT2B1, EBF2, PLA2R1, DUSP9, BCL2L11,
GRM6, TTLL8, HOXB1, C10orf53, MECOM, FOXE3, MYO5B, PCDH8, GAD2, BHLHE22, ESRRB, PHOX2A, MOXD1, CLDN7, KDR, NXPH1, NOTUM, IGFBPL1, CTSH, ESYT3, NMU, PKP1, COL26A1, NOTCH1, RANBP3L,
BARHL1, ABCC9, FUT1, TNFRSF1B, SLC11A2, PCSK9, PROKR1, SIM2, GPRC5C, XKR5, HOXD1, RAB37, FOXB2, CLDN6, NGF, POU5F1, CNKSR1, RRM2, LRRC8E, SRGN, FGF19, GREB1, PROKR2, EVA1B, SLC30A2,
CLCF1, MYO10, ACVRL1, SBSPON, OXT, SULF1, SLC13A3, SLC6A20, RGS9BP, CXCR4, ADAP2, CYP26A1, KRT78, DMRT1, SRMS, PRR5L, PRKCH, SLC25A48, KCNK5, EGF, UTF1, CYBRD1, TRH, BUB1, ITGA1,
PAX8, LAD1, MPZL2, ZBTB40, F2RL1, CLDN23, ADCY4, TNFSF11, IHH, LYN, CDX4, FOXD4, PLK5, BARX2, CD40, NLRP6, LRP2, SLC38A3, ZC3HAV1, ONECUT2, GULOP, VGLL2, COL13A1, SLC18A3, CPZ,
NPFFR2, ITGA7, ESR2, PROX1, OTX1, SLC26A4, TCFL5, SPARC, TBX5, SCNN1B, OLIG3, SLC16A9, PLEKHG6, SYNC, TNFRSF1A, DKKL1, NHERF1, HBZ, EDNRB, SLC6A5, SCTR, KCNJ5, TICRR, CDX1, MGARP,
MCOLN2, FZR1, HAS2, TINAGL1, CCDC60, ALOX15B, STAT4, CALB2, CNN1, ADAMTSL5, LHX5, LEPR, ERBB3, DNAH11, GBP2, MAP3K21, C12orf56, ATP2A3, MMP9, MOGAT1, RIPK4, ATP6V1C2, ALDH1A3, TMEM26, CMTM8,
WNT5B, MGST1, EGR3, SYPL2, CARTPT, KLK8, DIO3, RFX4, MKX, AMN, NR1I3, SNTB1, HHEX, IGF1, GJD2, CDX2, FFAR4, GNA14, PMAIP1, NEUROD1, RCN3, CD207, CRH, WIF1, DUOXA1,
AASS, GLRA1, HSD17B1, LRRC36, SLCO2A1, PRKAG3, TMEM100, SST, CYP27B1, WNT2B, PDZK1IP1, RHBG, FAM110C, CH25H, SNAI2, CHODL, PROM1, P2RY2, ABTB2, CD14, VWA2, GSC, TMEM154, CXCL1, KLRG2,
S1PR5, TAL2, VAX1, FN1, LIMS2, SYT15, TTLL6, GFRA3, EMILIN2, FOXJ1, WNT10B, SLC7A11, HES1, SLC14A1, RSPO4, SLC6A4, MRTFA, CLIC6, CD24, ZFP36L1, VAMP5, EYA1, MARVELD3, LEF1, FEV,
WNT6, CXCL14, ISLR2, PAQR4, DSC3, PRDM1, B3GNT3, DTL, ALX3, ARAP3, GALNT6, S1PR1, LOX, RTN4RL2, GCGR, VSX1, DRD5, ILDR1, PPL, ALX4, RASSF6, HAPLN4, ENTPD2, LAMC2, B3GNT5,
TCIM, TACR3, TBX20, SPACA7, MCIDAS, SCGN, DYSF, PHOX2B, TMEM163, RSPO1, ANKRD63, SP5, NXPH4, SLC2A4, HES3, PRSS36, LOXL1, PRSS33, ESRP2, MLXIPL, CGNL1, TAFA4, ADAMTS8, HCRTR1, GBX1,
NHLH2, GPC5, JPH2, CA14, GHSR, SLC35D3, CBLN4, RCSD1, EPHA2, SCNN1A, PAX6, ADAMTS13, PDE8A, CFB, IRF4, NOTO, CALCA, PITX3, SLC18A2, MSX1, ITGA11, CPED1, HRH3, PRR5, DPP4,
PTGDR, HES2, WT1, EDN3, MAP7D3, EFHD1, ALX1, SLC7A7, NES, TAFA3, IKZF1, ITGB5, TBXT, PEAR1, VDR, CHST5, FOXB1, B4GALNT2, INHBB, FGFR3, SCIN, LOC100507656, EREG, KCNS3, IL20RA,
CHAD, GRB7, WNT11, PRDM8, TFAP2E, GRIN3B, GLIPR2, ELOVL3, PPY, CYP27A1, HESX1, ESM1, SOX9, CHRNA5, IRF5, DBX2, GRB10, SATB2, CHRNB4, SLC47A1, IL36R, TRIM58, OSMR, TEAD4, ITPRIPL2,
MALL, KCNH6, NCAPH, SPHK1, FIBCD1, SCARA3, CALCR, CHRNA3, DDIT4L, REM1, ARG2, TRIOBP, OTX2, RLN3, NDNF, ALOX15, ADRA2B, FOXA3, ASIC4, MYOCD, UBA2, GGTA1P, CCDC125, EPHA8, VRTN,
ADRA1D, NODAL, PYY, B3GNT7, PDLIM3, FOSL1, TLR2, PRRX1, NIBAN1, PADI2, RASGRP4, SLC1A3, GNE, ATF3, GJA1, PAX4, TGFB1, NEUROG1, CBX2, SYT6, PLBD1, CXCL12, RAB3B, SLFN5, CHRNG,
ENTPD1, ETNK2, PKHD1L1, PRSS8, CDH3, PTGFR, AVPR1A, CGAS, RELN, POMC, ARHGEF17, HS3ST3B1, TSHR
